TFAP2A (transcription factor AP-2 alpha)
Homo sapiens, ChEA3 tissue library, fibroblast

Content: genes co-expressed with the factor in samples of this tissue

Co-expressed genes (300):
SAMD11P1, TBX3, C15orf40, TLE4, METTL21A, SSTR1, ADAMTSL3, RP11-192H23.4, ORC6, PARP15, RP11-253M7.3, PPP1R26P1, RP11-98J23.1, CDC42EP3P1, FAM241A, AMDHD1, CYP3A5, RASEF, TMEM212, RP11-346C16.2, MORC4, MTND4P12, KRT18P57, RP11-567G24.1, CFLAR,
CFAP54, FAM228B, CYSLTR1, SULT1B1, TYRO3P, GOSR1, ORC4, ASB3, KIAA1328, SFT2D2, NOPCHAP1, WDPCP, TANC2, CCDC125, MT-ND5, C4orf36, ABHD17AP3, FTO, CTB-75G16.1, FRK, ACOT11, BBS5, MIPOL1, KPNA5, BLOC1S6,
KLRD1, RP11-39E3.4, U2AF1, DPY19L2P2, CDKN1B, RP11-823P9.3, RP11-193I22.2, PABPC4L, OR7E100P, TMEM45A, RP11-10O17.1, ATP9B, CLN5, REL, HNRNPA1P49, DNM1P51, VMP1, MTCYBP18, KYNU, TBC1D8B, WDFY2, TRA2B, FSIP2, RP11-848G14.5, SLC25A2,
ASTN2, EID3, YOD1, CRIPTOP6, ARL17A, HLA-DQA1, TUBB3P2, RP11-974F13.5, SLC38A9, MED9, CEP295NL, L2HGDH, SLC2A3P4, WTIP, ODF2L, ID1, MIDN, HNRNPRP1, RP11-239C9.1, NEDD4, RP11-397P13.6, COBLL1, SMAD2, NFKBIZ, NFAT5,
SLC25A39P1, TMPPE, TMEM182, PGM5P2, POLR2J3, INTU, KCNB1, SLFNL1, RP11-635N19.2, FEZ2, PCDHA4, TPST2P1, SRGAP1, ZC3H11D, AL023806.1, RPAP2, DCLK2, CHD2, KLF6, DIP2C-AS1, MAB21L1, RP11-136F16.2, DENND3, NBPF9, RPS6KA5,
MARCKSL1P1, WHAMMP3, TSSC2, C2CD3, INPP4B, MS4A4E, CNKSR3, AL136097.1, HERC2P5, ZNF264, HERC2P8, AC004813.1, MEGF11, TIPARP, ETF1P2, SPDYE16, HERC2P9, MT-ND1, FAM204CP, MBD5, GYG2P1, HOXA13, EYS, RP11-153M7.3, MYLK3,
OPHN1, FAM221A, MYORG, RP13-672B3.5, SOD2P1, RP11-395C17.1, AL590235.1, EPC1, AK3P5, SOCS3, PDE4B, MARK2P8, FMN2, PDE1C, CEP95, ATP10B, AAK1, HERC4, GSG1, GPRC5A, SCAND2P, BRD2, AC083855.5, RUNX1, ABL2,
RP11-56B16.1, GCSAM, AKAP13, RP11-437B10.1, HELB, MESTP1, ZBTB12BP, IKZF3, XKR9, TIGD1, STARD8, MTCO1P29, CCDC122, CFAP69, GLIPR1L2, RP11-445J14.1, RP4-756H11.4, ZNF746, AMD1, CCDC85C, UNC80, CITED2, ANKLE2, KANSL1, TRIM52,
SLC22A20P, RDH16, IER5, POU2AF1, ERVFRD-1, ZNF562, DUSP1, BMPR1AP1, SHROOM3, AC017081.1, AC017081.3, LRRC4, PRMT1P1, USP53, ADAMTS1, PGAM1P5, MICAL3, AGO3, SZT2, MTRFR, RP11-307A17.2, ZNF217, NIBAN3, AKAP6, RYKP1,
OXTR, LRCH3, OR4F14P, PLAC8, NAIP, RILPL2, NBPF10, ARID1B, MTCYBP3, SLC35E3, RNF115, ZNF445, MT-ND2, ORAI2, KANK1, AC012513.4, PSMD10P1, MED13L, AC010240.2, CCDC85A, ALG11, GPR17, FBXL14, MED17, NUTF2P5,
KNOP1P2, ERVW-1, PEAK1, RP11-274J7.3, SCHIP1, LRIG2, ZFP36, NRDE2, HINFP, RP11-644F5.10, RP11-188C12.2, CTD-2522E6.4, HAPSTR1, USP36, PEX26, MAB21L3, CCDC71L, BTBD18, TSLIG3C, AKAP17BP, CYB5R4, GATA2, CLK3, ZFP36L1, MTCL2,
MT-ND3, SOWAHC, ZNF471, CACNA1C, AMOTL2, ODCP, GNRHR2, S1PR3, STAG3L5P, KRT18P31, RAD51D, RP11-174O3.3, MED28, PROSER3, WEE1, AC009060.1, BORCS8, C4BPB, REXO1L1P, ABI2, ARMC9, ATXN2, KLF7, NAV3, RP11-483M24.2
